GO term: purine nucleobase biosynthetic process
Species: Arabidopsis thaliana
Database: Gene Ontology annotations
Description: The chemical reactions and pathways resulting in the formation of purine nucleobases, one of the two classes of nitrogen-containing ring compounds found in DNA and RNA, which include adenine and guanine.
Identifier: GO:0009113
Synonyms: purine base anabolism; purine base biosynthesis; purine base biosynthetic process; purine base formation; purine base synthesis
Parent terms: is a purine nucleobase metabolic process; is a nucleobase biosynthetic process; is a purine-containing compound biosynthetic process
Child terms with annotated genes: purine nucleobase salvage (6); adenine biosynthetic process (6); guanine biosynthetic process (1)
Aspect: biological process
Evidence codes: IEA electronic annotation; ISS sequence or structural similarity

Genes annotated directly (4):
- ASE2 (GLN phosphoribosyl pyrophosphate amidotransferase 2): involved in, IEA
- ASE1 (GLN phosphoribosyl pyrophosphate amidotransferase 1): acts upstream of or within, ISS PMID:7948903 | involved in, IEA
- PUR2 (Glycinamide ribonucleotide (GAR) synthetase): involved in, IEA
- ASE3 (GLN phosphoribosyl pyrophosphate amidotransferase 3): involved in, IEA

Further genes annotated to more specific terms (7):
- APT1 (adenine phosphoribosyl transferase 1)
- APT2 (adenine phosphoribosyl transferase 2)
- APT3 (adenine phosphoribosyl transferase 3)
- APT4 (adenine phosphoribosyl transferase 4)
- APT5 (adenine phosphoribosyltransferase 5)
- HGPT (Hypoxanthine-guanine phosphoribosyltransferase)
- PUR5 (phosphoribosylformylglycinamidine cyclo-ligase, chloroplast / phosphoribosyl-aminoimidazole synthetase / AIR synthase (PUR5))
